Organism: Saccharomyces cerevisiae S288C
Source: Gene Ontology annotations
Aspect: biological process
Evidence codes: IBA biological aspect of ancestor; IDA direct assay; IEA electronic annotation; IMP mutant phenotype; RCA reviewed computational analysis

Genes annotated directly (2):
- GAD1 (glutamate decarboxylase GAD1): involved in, IMP PMID:11031268; IBA
- GDH2 (glutamate dehydrogenase (NAD(+))): involved in, IMP PMID:1975578; IDA PMID:6343120; IEA; IBA; 1 more

GO term: L-glutamate catabolic process
The chemical reactions and pathways resulting in the breakdown of L-glutamate.
Identifier: GO:0006538
Synonyms: glutamate breakdown; glutamate catabolism; glutamate degradation; glutamic acid catabolic process; glutamic acid catabolism
Parent terms: is a glutamate metabolic process; is a amino acid catabolic process; is a dicarboxylic acid catabolic process; is a proteinogenic amino acid catabolic process
